Organism: Homo sapiens
Source: ChEA3 tissue library, upper GI
Content: genes co-expressed with the factor in samples of this tissue

Co-expressed genes (300):
RP11-38C17.1, AP000797.1, GCNT1P1, EIF4A2P2, CROCCP5, PTP4A2P2, AC254944.1, VN1R85P, RP11-235E17.5, PCDHA9, AC006026.1, RRM2, RP11-326A19.5, TCF15, FANCI, ZWINT, CDCA5, PIGW, SLBP, AKNAD1, CCDC92, CTC-493P15.2, DDX28, ITGA2B, RRM1,
H2BC19P, RPL12P13, NIT1, PHKA1, TYMS, GLRA1, LIG1, KIFC1, RAD51, ZNF80, TRAPPC3, CORO7, HYAL3, SMC1A, PPAN, RBBP6, RFC5, ORC1, KIF23, RAD21L1, PLEKHG4, PGP, TIMELESS, SDHA, MCM10,
BUB1B, NAGPA, FEN1, PIGA, STMN3, XRCC5, MCM6, CLDN6, ZNF367, LRRC8E, MKI67, UPF3B, ATAD2, TUBA1B, NEMP1, H2BC14, PPIAL4E, TMEM239, NCAPD2, TPX2, CIT, CDC6, MCM7, CPSF3, OXA1L,
TIGAR, TRIM28, CENPH, RPSAP39, FANCB, TRAF2, MYO1B, NUP188, MCM2, CDC25B, CTBS, WDR5, VOPP1, LMNB2, TRRAP, ARHGAP11A, CSE1L, SLC39A1, ADORA2B, KREMEN2, PCNA, ZNF79, ASAP2, GMNN, MYBL2,
THOC3, ATG16L2, FIRRM, MRPL37, POMC, HACD2, TENT4A, OPA1, ADA, ASF1B, TMPO, RPS6KA4, TRIP13, MCM4, EEFSEC, TFDP1, TUBB, PTBP1, ERCC6L, POLR2A, SPAG5, ALPP, ANLN, NDC1, SMC2,
RPN2, RP11-432B6.3, MSH2, PTPN1, DGCR2, PDIA3, CDC25A, EED, SART1, CCAR2, CDCA7, C1orf174, PPT1, WNT7B, CKAP2L, HOXD11, MYO1E, SRP9P1, KLHL24, LMNB1, EPG5, RANP1, CEP55, CENPB, FOXM1,
SMARCA5, RP11-756P10.3, XRCC6P2, SSTR5, HMX1, FIBCD1, OAS3, RP5-961K14.1, CKAP5, NEK2P4, AC005042.2, GPR179, IRAK1, PLK1, KIF15, ELF4, DOHH, FN3KRP, EEF1A2, HOXD12, SLC9A3P2, ALX4, C1orf74, PHB1P20, LHX3,
RP11-692C23.1, TK1, HSPE1P3, SCD, RAD54L, IARS2, KB-1562D12.2, PSPHP1, EIF5A, C1QL4, SSRP1, TPMTP1, AC098592.7, PXN, RP11-12K11.1, ATP6V1C1, RP11-651K21.1, CS, GNB2, ZNF143, UBR7, KRT9, KIRREL1, CCT5, EXO1,
EIF4H, RANGAP1, IQCJ-SCHIP1, PRKDC, SLC25A5P5, VAX2, YBX1P2, TLX1, ACSL3, SSU72L5, ABHD17AP4, AC007347.1, CAPN1, RP11-723O4.6, PPIAP9, RP11-603B24.2, RP11-989E6.13, MYOF, CCDC15, EEF1A1P16, KCNJ5-AS1, FAM201B, PAQR4, MED28P8, DPY19L2P3,
USB1, HGH1, PKM, YWHAQP7, SHMT1, ACRV1, HOXC13, POLD1, NUP50, HMGA1P8, RP13-580B18.1, CCT6A, INCENP, RBM22P4, NEIL3, OR56A5, MFN2, TIGD3, DDX12P, ATP5MF-PTCD1, RFWD3, HTR6, MTX1LP, RP11-216L13.21, HNRNPA2B1,
EGFR, PKN3, UHRF1, RP11-651P23.4, CDC123, ANXA2P1, TRIM32, PHF19, ALYREF, GRAMD4P7, GEMIN8P4, DHFR, RP11-5P18.10, AL021546.6, SSU72L2, NCAPGP2, PLEKHF2, DNAJC19P7, TEX19, SLC9B2, GJA3, DIAPH1, RP11-262H14.5, AC090804.1, RP11-113C12.2,
SF3B3, PHB1P10, CDH3, EML5, RP11-101E5.7, GTF2IP5, ULBP3, TMX2P1, RP11-804H8.5, KLK14, HNRNPA1P8, YWHAZP2, ATAD3B, DUSP5P1, CHCHD2P8, KRT18P28, RP11-61N20.3, ACTL8, SNRNP200, KRT8P14, DARS2, MSN, AC091654.7, ALG1L6P, SPANXA1

Transcription factor: E2F8 (E2F transcription factor 8)
